Organism: Homo sapiens
Source: Enrichr library Rummagene transcription factors
Set type: gene sets mined from supplementary tables of open-access papers
Resource: https://rummagene.com/

Genes (1727):
AAGAB, ABCA1, ABCA12, ABCA2, ABCB9, ABCC1, ABCC5, ABCG1, ABHD14B, ABI3, ABI3BP, ABL2, ABLIM1, ABLIM3, ABR, ABTB1, ABTB2, ABTB3, ACACB, ACAD10, ACAD8, ACADM, ACAP2, ACAP3, ACBD4,
ACER1, ACER3, ACHE, ACKR2, ACKR4, ACO1, ACOT1, ACOT2, ACOX2, ACOX3, ACOXL, ACP3, ACP7, ACSBG1, ACSF2, ACSL1, ACSL4, ACSL5, ACSS2, ACVR2A, ACYP1, ADAM15, ADAM8, ADAM9, ADAMTS1,
ADAMTS14, ADAMTSL4, ADAMTSL5, ADARB1, ADD1, ADD3, ADGRA3, ADGRF4, ADGRG6, ADGRL2, ADH1A, ADH1B, ADH1C, ADRB2, AEBP2, AFAP1L2, AFF1, AFF4, AGAP3, AGFG2, AGO1, AGO4, AGPAT4, AGRN, AHCYL2,
AHNAK, AHR, AJUBA, AK1, AKAP10, AKAP13, AKAP8L, ALAD, ALCAM, ALDH1A1, ALDH2, ALDH3A1, ALDH3A2, ALDH3B2, ALDH4A1, ALDH6A1, ALOX12, ALOX12B, ALOXE3, ALS2CL, AMBRA1, AMOTL1, AMOTL2, ANGPTL2, ANGPTL7,
ANKRD11, ANKRD29, ANKRD35, ANKRD40, ANKRD50, ANO6, ANO9, ANTXR1, ANTXR2, ANXA6, ANXA8, ANXA8L1, AP1B1, APCDD1, APH1B, APP, APPL2, AQP3, ARAP1, ARAP2, ARF3, ARG2, ARHGAP12, ARHGAP18, ARHGAP23,
ARHGAP24, ARHGAP29, ARHGAP32, ARHGAP39, ARHGAP42, ARHGAP44, ARHGEF10, ARHGEF11, ARHGEF12, ARHGEF18, ARHGEF19, ARHGEF26, ARHGEF28, ARHGEF3, ARHGEF37, ARHGEF5, ARID1A, ARID1B, ARID2, ARID4A, ARID5B, ARL13B, ARL4A, ARL4C, ARL4D,
ARMC5, ARMCX1, ARMCX3, ARRB1, ARRDC1, ARRDC3, ARSA, ARSB, ARVCF, ASAP2, ASCL2, ASH1L, ASPN, ASPNAT, ATF3, ATF7, ATF7IP, ATOSA, ATOSB, ATP10B, ATP11A, ATP2B4, ATP6V0E2, ATP7A, ATP8B2,
ATP9A, ATRN, ATRNL1, ATXN2, ATXN7, AUTS2, AVL9, AVPR1A, AXIN2, AXL, BAIAP2, BAIAP2L1, BAZ2B, BBOX1, BBS2, BBS9, BCAR1, BCAR3, BCL11B, BCL2L14, BCL6, BCL9L, BICD2, BICDL2, BICRAL,
BLTP3A, BMAL1, BMP1, BMP2, BMP3, BMP4, BNC1, BOK, BPIFC, BRD1, BRD4, BRF1, BSDC1, BTBD2, BTBD3, BTBD7, BTBD9, BTG1, BTG2, BTG3, BUB1B-PAK6, C1QTNF1, C2CD2, C2CD3, C2CD4B,
CABLES1, CABLES2, CACHD1, CACNB3, CAMK1, CAMK1D, CAMK2D, CAMKK1, CAMSAP1, CAMSAP2, CAMSAP3, CAMTA2, CANT1, CAPNS2, CAPSL, CARD10, CARD14, CARHSP1, CASC3, CASKIN2, CASP9, CASZ1, CAT, CAV1, CBLB,
CBS, CBX2, CCDC120, CCDC149, CCDC3, CCDC80, CCDC85B, CCDC88C, CCDC9, CCHCR1, CCN1, CCN2, CCND1, CCND2, CCNG2, CCNI, CCNL1, CD109, CD36, CD82, CD99L2, CDC42EP1, CDH1, CDH13, CDH4,
CDK19, CDKN2C, CDR2, CDS1, CDS2, CDSN, CECR2, CELSR1, CELSR2, CENPB, CEP120, CEP170B, CERK, CERS4, CERS6, CGN, CHD2, CHD6, CHD7, CHDH, CHMP4C, CHP1, CHST12, CHST15, CHST3,
CIART, CIB2, CIDEA, CIRBP, CISH, CITED4, CLASP1, CLASP2, CLDN1, CLDN23, CLDN8, CLIC3, CLIP1, CLIP4, CLMP, CLN6, CLOCK, CLSTN1, CLU, CMIP, CNIH2, CNKSR1, CNKSR3, CNN3, CNNM3,
CNOT4, CNST, COBL, COBLL1, COL16A1, COL17A1, COL18A1, COL4A2, COL4A5, COL4A6, COL6A1, COL7A1, COPZ2, CORO7, CPA4, CPD, CPEB2, CPM, CPT1A, CPXM2, CRACR2B, CRAT, CREBBP, CREBRF, CRIM1,
CRKL, CRLF1, CRTC1, CRY1, CRY2, CRYAB, CRYBG3, CRYL1, CSAD, CSPG4, CSRNP1, CTDSP2, CTDSPL, CTF1, CTNNAL1, CTNNBIP1, CTNND1, CTNS, CTSF, CTSL, CTSV, CTTNBP2, CUEDC1, CUL7, CX3CL1,
CXCL14, CYB5R3, CYFIP2, CYP1A1, CYP1B1, CYP27A1, CYP2S1, CYP2W1, CYP39A1, CYP4B1, CYSLTR1, CYTH1, CYTH3, CYTL1, DAAM1, DAB1, DAB2IP, DAG1, DAGLB, DAPK2, DAPL1, DBP, DBT, DCAF5, DCP1A,
DCUN1D3, DDB1, DDHD2, DDR1, DDX6, DEAF1, DECR1, DENND2C, DENND4C, DGAT2, DGCR2, DGKA, DGKD, DGUOK, DHCR24, DHRS3, DHX57, DIDO1, DIP2A, DIP2B, DKK3, DKKL1, DLG2, DLG3, DLK2,
DLL1, DLX3, DMPK, DMXL1, DNAJA4, DNAJB1, DNAJB2, DNAJB4, DNAJC14, DNASE1L1, DNASE1L3, DNASE2, DOCK1, DOCK8, DOCK9, DOK4, DOP1B, DPYSL3, DSC3, DSG2, DSP, DST, DSTYK, DTX2, DUSP1,
DUSP22, DUSP5, DUSP8, DVL2, DVL3, DYNC1H1, DYNC1LI2, DYRK1B, DZIP1L, ECE1, ECM1, EDARADD, EDEM3, EEF1AKMT2, EEF2K, EFEMP1, EFNA1, EFNA3, EFNA4, EFNB1, EFNB2, EFS, EGFL6, EGR1, EGR2,
EHD2, EHD4, EHHADH, ELF1, ELF4, ELK4, ELL3, ELMOD1, ELOVL3, ELOVL6, EMC1, EMC9, EML1, EML3, EMP1, EMP2, ENDOD1, ENOX2, ENTPD2, ENTREP1, EP300, EP400, EPG5, EPHA1, EPHB3,
EPHB6, EPN2, EPN3, EPPK1, EPS8L1, EPS8L2, ERBB2, ERBIN, ERLIN2, ERMP1, ERRFI1, ESRP1, ESYT1, ESYT2, ESYT3, ETS1, ETS2, EVI5L, EVPL, EXOC6B, EXPH5, EXTL3, EZH1, EZR, F2R,
F2RL1, F3, FA2H, FAM107B, FAM110A, FAM110B, FAM110C, FAM117A, FAM120B, FAM135A, FAM13B, FAM168B, FAM180A, FAM20B, FAM219B, FAM234A, FAM25A, FAM25C, FAM25G, FAM53B, FAM76A, FAM81A, FAR2, FASN, FAT1,
FBRSL1, FBXO32, FBXO33, FBXO45, FBXO9, FBXW7, FCGBP, FCGRT, FCHO2, FCSK, FEM1C, FGD4, FGF13, FGFR2, FHDC1, FHIP1A, FHIP2A, FICD, FKBP5, FKBP9, FLG2, FLRT3, FMO5, FN3KRP, FNDC3B,
FNDC9, FOS, FOSB, FOSL1, FOXC1, FOXJ2, FOXJ3, FOXN1, FOXN3, FOXO1, FOXP1, FOXQ1, FRAT2, FREM2, FRMD4A, FRMD4B, FRMD6, FRMPD1, FRS2, FRY, FRYL, FUT1, FUT2, FUT2BP, FUT8,
FXR2, FXYD6, FXYD6P3, FYCO1, FZD1, FZD6, FZD7, GAB1, GADD45A, GAL3ST1, GAL3ST4, GALNT1, GALNT2, GALNT7, GAMT, GAN, GAPVD1, GAS2L1, GAS6, GAS7, GATA3, GATA6, GBF1, GCAT, GCC1,
GCNT2, GDI1, GDPD2, GEM, GFOD1, GGCX, GGTA1, GJB3, GJB4, GJB5, GK5, GLCE, GLDC, GLG1, GLI3, GLTP, GLUD1, GLUD2, GNA13, GNAI1, GNPTAB, GNS, GOLGA4, GOLGB1, GOLIM4,
GPAM, GPATCH8, GPBP1L1, GPC3, GPD1L, GPNMB, GPR107, GPR155, GPR157, GPR161, GPT, GRAMD1C, GRAMD2A, GRAMD4, GRHL1, GRHL2, GSE1, GSK3B, GSN, GSTA1, GSTA2, GSTA3, GSTA5, GSTK1, GSTM1,
GSTM2, GSTM5, GUCA2A, HACE1, HAL, HDAC10, HDAC5, HEATR5B, HEBP2, HECA, HECTD1, HEPH, HERC2, HERPUD2, HIF1AN, HIPK2, HIVEP1, HIVEP2, HIVEP3, HLCS, HLF, HMGCS2, HNMT, HNRNPH3, HOMER2,
HOPX, HP1BP3, HPS5, HR, HS3ST6, HSD17B13, HSD17B4, HSD17B7, HSD3B7, HSDL1, HSPA12A, HSPA2, HSPB1, HSPB8, HTRA1, HYAL1, ICMT, ID2, ID4, IER2, IFFO2, IFNLR1, IFT140, IFT172, IFT80,
IGFBP3, IGFBP6, IGSF9, IKBKG, IKZF2, IKZF5, IL17RA, IL17RB, IL1R2, IL20RA, IL20RB, IL33, IL34, IL6R, IL6ST, ILK, INF2, ING5, INPP5A, INPP5K, INTS6L, IPMK, IPO13, IQGAP1, IRF2BP2,
IRS1, IRS2, IRX4, ISM1, ITGA3, ITGA6, ITGAV, ITGB4, ITGB5, ITIH5, ITPKB, ITPKC, ITPR3, ITPRIP, ITPRIPL2, IVD, IVNS1ABP, JADE1, JAG2, JAK2, JARID2, JUN, JUNB, JUND, JUP,
KANK1, KANSL1, KAT6A, KAT6B, KAZALD1, KCNJ15, KCNJ16, KCTD12, KCTD15, KCTD2, KDM1B, KDM2A, KDM4C, KDM5B, KHNYN, KIDINS220, KIF13A, KIF13B, KIF16B, KIF1B, KIF21A, KIFC3, KLC3, KLF10, KLF11,
KLF13, KLF15, KLF16, KLF2, KLF3, KLF4, KLF6, KLF9, KLHDC1, KLHL17, KLHL20, KLHL26, KLHL28, KLHL5, KLHL8, KLK5, KLRG2, KMT2C, KMT2E, KPRP, KRABD3, KRT10, KRT15, KRT2, KRT23,
KRT24, KRT32, KRT77, KRT78, KRT79, KRT80, L1CAM, LAMA3, LAMA5, LAMB1, LAMB2, LAMB3, LAMC1, LAMC2, LATS1, LATS2, LCE1B, LCE1C, LCE1E, LDLR, LDLRAD3, LEFTY1, LFNG, LGALS3, LGALSL,
LGR4, LGR6, LIFR, LIMD1, LIME1, LMAN2L, LMO4, LMO7, LMTK2, LNPEP, LONRF1, LPCAT2, LRCH4, LRIG1, LRIG2, LRIG3, LRP1, LRP4, LRP6, LRRC20, LRRC45, LRRC58, LRRC71, LRRC8B, LRRC8E,
LRRK1, LTBP3, LTBP4, LY6D, LY6G6C, LYPD6, LYPD6B, LYSMD1, LYSMD3, LZTS2, MACF1, MADD, MAF, MAFB, MAFF, MAFK, MAGED2, MAGI1, MAML3, MAN1C1, MAN2A2, MANBA, MAP2, MAP2K6, MAP2K7,
MAP3K1, MAP3K2, MAP3K3, MAP3K4, MAP3K8, MAP4, MAP4K2, MAP4K3, MAP6, MAP7, MAPKBP1, MAPRE2, MAPRE3, MARCKS, MARVELD3, MAS1, MAST4, MASTL, MAT1A, MBNL3, MBOAT1, MBOAT7, MC1R, MCAT, MCCC2,
MDC1, MDFI, MED15, MED16, MED24, MEF2C, MEGF9, MEI4, MEIS3, MEIS3P1, MEIS3P2, MET, METTL25B, METTL9, MFAP5, MFSD2B, MGAM, MGLL, MGMT, MICAL1, MICAL2, MICAL3, MICALL2, MICU1, MICU3,
MID1, MIDEAS, MILR1, MINPP1, MLLT3, MLPH, MLYCD, MMAB, MME, MMP16, MMP17, MMP21, MMP8, MNDA, MOB2, MORC1, MPPED2, MRC2, MREG, MROH8, MSL3, MTA2, MTCL1, MTMR12, MTMR14,
MTMR2, MTMR6, MTMR9, MTUS2, MTX1, MUC2, MYCBP2, MYH2, MYO16, MYO1G, MYO5C, MYO7B, MYOC, MYOM1, N4BP3, NAA11, NADK2, NAV1, NCAM1, NCOA3, NCOA4, NCOA5, NCR1, NCS1, NDFIP2,
NDRG1, NDST3, NECAB2, NEDD8, NEDD9, NEFL, NES, NETO2, NEURL3, NFATC2, NFATC2IP, NFE2, NFE2L3, NFIC, NFIX, NFKB1, NFKB2, NFS1, NGFR, NGLY1, NHP2, NIBAN2, NICN1, NINJ2, NIPAL3,
NIT2, NKIRAS1, NOB1, NOTCH4, NOTO, NPAS4, NPC1L1, NPC2, NPM1, NPPB, NR1H2, NR1H3, NR2E1, NR4A1, NR4A3, NR5A1, NRAP, NRDC, NRIP3, NSL1, NTAN1, NTHL1, NTS, NUB1, NUBP1,
NUDT19, NUMBL, NUP107, NUP133, NXT1, OBI1, OCM, OCM2, OCRL, ODAM, OIP5, OLFM3, OPN1LW, OPN1MW, OPN1MW2, OPN1MW3, OPN1SW, ORAI3, OSBP2, OSBPL3, OSBPL6, OSBPL7, OSCP1, OSM, OTOS,
OTUD4, OXA1L, P2RX2, P2RY12, P3H2, P3H4, PACSIN1, PAK1IP1, PAK6, PAM16, PAPLN, PAPOLB, PAQR5, PAQR6, PAQR7, PAQR9, PARD6A, PARD6B, PARG, PCBD2, PCCB, PCDH11X, PCDH11Y, PCDH9, PCNA,
PCNP, PCNX2, PCNX3, PCOLCE, PCSK9, PCYT2, PDCL2, PDE6A, PDGFD, PDGFRA, PDK4, PDLIM2, PDLIM4, PDLIM7, PDPK1, PDPK2P, PDS5A, PDZD4, PEAK1, PELO, PER3, PES1, PET100, PFKFB4, PFN1,
PFN4, PGAP3, PHF19, PHF20L1, PHF21A, PHKG1, PHLDB3, PHLPP1, PHOSPHO1, PHOX2A, PHYKPL, PIBF1, PIF1, PIGK, PIGX, PIK3C2G, PIK3CA, PIK3CG, PIK3R3, PIK3R4, PIK3R6, PIM3, PINX1, PIP4P2, PIPOX,
PITPNA, PKD1L2, PKD1L3, PKD2L2, PKIG, PKP3, PLA1A, PLA2G1B, PLA2G2A, PLA2G4A, PLA2G4C, PLA2G6, PLAA, PLAT, PLCB2, PLCE1, PLCH1, PLD4, PLD5, PLEK2, PLEKHA3, PLEKHG2, PLEKHG5, PLEKHH1, PLEKHM1,
PLEKHO2, PLOD3, PLPP4, PLSCR1, PLSCR5, PLTP, PLXNA1, PLXNA2, PLXNA3, PLXNA4, PLXNB3, PMM2, PMPCB, POFUT2, POGK, POGZ, POLH, POLL, POLR2C, PORCN, POU3F2, POU3F3, PP2D1, PPARG, PPIA,
PPL, PPM1B, PPP1R14A, PPP1R14B, PPP1R16B, PPWD1, PPY, PRDM5, PRICKLE4, PRKACB, PRKAG2, PRKCE, PRKCG, PRKCSH, PRKN, PRM2, PROCA1, PRPF6, PRPH2, PRRG1, PRSS8, PRTN3, PRXL2A, PRXL2B, PSAT1,
PSCA, PSEN1, PSMA2, PTGES2, PTK2B, PTOV1, PTP4A1, PTPN18, PTPN2, PTPN23, PTPN9, PTPRG, PTPRH, PTRH2, PTX4, PURA, PWP1, PYGM, PYGO1, PYHIN1, QTRT2, R3HDML, RAB11FIP2, RAB28, RAB2A,
RAB32, RAB4A, RAB6A, RAB6C, RAB6D, RABEPK, RABGEF1, RAD1, RALA, RANBP1, RANBP2, RAPGEF4, RAPGEF6, RAPSN, RARG, RARRES2, RARS1, RASAL1, RASEF, RASGRF1, RASGRP3, RASSF5, RASSF7, RBBP4, RBM11,
RBM38, RBMX, RCAN3, RCVRN, RDH11, RDX, RELN, RERGL, RESP18, RETREG2, RFLNB, RFX4, RGP1, RGR, RHBDD3, RHOBTB2, RHOBTB3, RIDA, RIF1, RIIAD1, RIPPLY2, RIT2, RNF103, RNF111, RNF148,
RNF169, RNF2, RNF20, RNF215, RNF216, RNF40, RNF5, RNF6, ROBO3, RORA, RORC, RP1, RPA1, RRM1, RTN4IP1, RTN4RL2, RUNDC3B, RXRG, S100A6, SAA1, SAA2, SACK1B, SACK1C, SACK1G, SALL1,
SAMHD1, SAP25, SARAF, SATL1, SBK2, SC5D, SCAMP1, SCARB1, SCFD2, SCLY, SCML4, SCO2, SCRT2, SDC4, SDCBP2, SDR39U1, SDR42E1, SEC16A, SEC22A, SEC23B, SEL1L, SEL1L3, SEMA3E, SEMA3F, SEMA3G,
SEMA4A, SEMA6A, SEPSECS, SERP1, SERP2, SERPINB9, SERPINI2, SERTAD3, SERTAD4, SESN1, SESN3, SETD4, SFMBT2, SFR1, SFTA2, SFXN5, SGO1, SGPP2, SGSH, SGSM2, SGTA, SH3BP5L, SH3GL1, SH3GL2, SH3GLB1,
SH3RF1, SH3RF2, SH3RF3, SH3TC1, SIAH2, SIK3, SIKE1, SIL1, SIN3B, SIPA1L3, SIRPA, SKIC8, SKIL, SLAMF6, SLC12A4, SLC12A6, SLC12A8, SLC1A6, SLC22A12, SLC22A6, SLC24A1, SLC24A5, SLC25A19, SLC25A27, SLC25A38,
SLC25A4, SLC26A4, SLC27A6, SLC29A3, SLC2A2, SLC2A7, SLC33A1, SLC35A5, SLC35E3, SLC35F1, SLC37A2, SLC38A4, SLC39A2, SLC39A4, SLC39A5, SLC41A2, SLC43A3, SLC44A3, SLC44A4, SLC47A1, SLC47A2, SLC49A4, SLC4A10, SLC5A10, SLC5A8,
SLC6A3, SLC6A6, SLC6A8, SLC71A2, SLC7A10, SLC7A7, SLC9A2, SLCO3A1, SLCO5A1, SLMAP, SMAD5, SMAD7, SMARCD2, SMG8, SMIM22, SMYD1, SNED1, SNRNP25, SNTG1, SNX24, SNX5, SOBP, SOCS5, SORBS2, SORCS2,
SORT1, SOS1, SOSTDC1, SOX1, SOX8, SP4, SPACDR, SPAG11A, SPAG11B, SPAST, SPATA21, SPC25, SPEG, SPESP1, SPG7, SPHKAP, SPRED1, SPRN, SPRY3, SPSB4, SPTBN1, SPTBN4, SPTLC1, SPTSSB, SQLE,
SREK1, SRGN, SRPRA, SSB, SSH2, SSMEM1, STAU1, STIMATE, STING1, STIP1, STRADA, STXBP6, SULF1, SUMO1, SUN3, SUPV3L1, SUSD4, SUZ12, SVOP, SYNE4, SYTL3, TACO1, TAF8, TANGO2, TANGO6,
TAP1, TBC1D10B, TBC1D22A, TBC1D9, TBX15, TCAF1, TCHH, TDRKH, TECR, TECRL, TECTA, TEK, TENM2, TENM4, TENT2, TEPSIN, TESK1, TESPA1, TET1, TEX10, TEX101, TEX22, TFAP2D, TFF1, TGFBR2,
TGFBRAP1, TGIF1, THBS3, THBS4, THOC2, THRB, THSD1, TICAM1, TIMP4, TINAG, TJP2, TJP3, TK2, TLCD3B, TLR1, TLX3, TM4SF20, TMBIM6, TMCO2, TMEM123, TMEM126A, TMEM129, TMEM132B, TMEM138, TMEM161A,
TMEM167A, TMEM169, TMEM184C, TMEM185B, TMEM248, TMEM263, TMEM33, TMEM45A, TMEM47, TMEM63C, TMEM67, TMEM88, TMPO, TMPPE, TNFAIP8, TNFRSF12A, TNFRSF1B, TNKS, TNMD, TNRC6B, TNS3, TNS4, TOB1, TOB2, TOE1,
TOM1L1, TOMM20L, TOX, TPPP3, TPRA1, TPRN, TPSAB1, TPSB2, TRAF7, TRAPPC12, TRAT1, TRIB3, TRIM2, TRIM23, TRIM28, TRIM46, TRIM52, TRIM62, TRIM65, TRIP11, TRPA1, TRPV6, TSC22D2, TSEN15, TSEN2,
TSHZ3, TSPAN7, TSPAN9, TSPO, TSPO2, TSPYL4, TTC19, TTC39B, TTC4, TTC9B, TTC9C, TTLL9, TTYH1, TUB, TUBA1C, TUBAL3, TUBB2B, TUFM, TULP1, TUSC1, TXLNA, TXNDC2, TXNL4A, TYMP, TYMS,
UBE2I, UBE4A, UBP1, UBR4, UBR5, UBR7, UCMA, ULK4, UMOD, UNC45B, UNC5CL, UPB1, URM1, USP14, USP21, USP24, USP25, USP3, USP49, USP6NL, USP7, UTP11, UTS2B, UXS1, VAMP4,
VAPB, VAT1, VAX1, VEGFB, VGF, VMA21, VMAC, VPS37D, VPS39, VRK2, VSIG2, VSIG4, VWA5A, WBP4, WDFY4, WDHD1, WDR11, WDR17, WDR5, WDR70, WDR72, WFDC1, WNK1, WNK2, WNK3,
WNK4, WNT11, WNT4, WNT5A, WNT5B, WNT7A, WNT8B, WWP1, XAF1, XPNPEP2, XPO1, YAF2, YARS2, YOD1, YPEL2, YPEL5, YTHDC1, ZBTB11, ZBTB17, ZBTB18, ZBTB22, ZBTB24, ZBTB4, ZBTB41, ZBTB44,
ZBTB45, ZBTB46, ZC3HC1, ZCCHC17, ZCCHC3, ZCCHC8, ZDHHC1, ZDHHC2, ZDHHC21, ZEB1, ZFAND3, ZFP3, ZFP37, ZFR, ZFYVE19, ZGLP1, ZMPSTE24, ZNF319, ZNF483, ZNF512B, ZNHIT1, ZNHIT2, ZNRF3, ZP1, ZW10,
ZZEF1, ZZZ3

Set: PMC9195629-Table1.xlsx-Supplementary Table 1-JUN JUN
Study: PMC9195629
